Disease: Parkinson's Disease 13
Species: Rattus norvegicus
Database: Rat Genome Database disease ontology annotations
Identifier: DOID:9002859
Synonyms: PARK13; Parkinson's disease 13, autosomal dominant; Parkinson Disease 13; Parkinson disease 13, autosomal dominant
Parent terms: is a Parkinson's disease
Evidence codes: ISO sequence orthology

Genes annotated directly (1):
- Htra2 (HtrA serine peptidase 2): ISO from CTD; ISO from OMIM; ISO from ClinVar PMID:15961413
